Organism: Homo sapiens
Source: miEAA, GO Annotations indirect mature

microRNAs (53):
hsa-let-7c-5p, hsa-miR-1-3p, hsa-miR-124-3p, hsa-miR-128-3p, hsa-miR-1305, hsa-miR-146a-3p, hsa-miR-17-5p, hsa-miR-181a-5p, hsa-miR-1825, hsa-miR-185-5p, hsa-miR-190a-3p, hsa-miR-199a-5p, hsa-miR-199b-5p, hsa-miR-25-3p, hsa-miR-26b-5p, hsa-miR-3135a, hsa-miR-3148, hsa-miR-3150b-3p, hsa-miR-3161, hsa-miR-335-5p, hsa-miR-3606-3p, hsa-miR-3622a-5p, hsa-miR-367-5p, hsa-miR-3924, hsa-miR-3978,
hsa-miR-410-3p, hsa-miR-4282, hsa-miR-4423-3p, hsa-miR-4668-3p, hsa-miR-4683, hsa-miR-4699-3p, hsa-miR-4766-5p, hsa-miR-4775, hsa-miR-4784, hsa-miR-494-3p, hsa-miR-500a-5p, hsa-miR-501-5p, hsa-miR-5011-5p, hsa-miR-507, hsa-miR-512-3p, hsa-miR-513a-3p, hsa-miR-513c-3p, hsa-miR-557, hsa-miR-5582-5p, hsa-miR-5693, hsa-miR-590-3p, hsa-miR-599, hsa-miR-6124, hsa-miR-6822-3p, hsa-miR-6847-5p,
hsa-miR-6888-5p, hsa-miR-760, hsa-miR-8057

microRNA set: cellular response to caffeine (GO:0071313)
